# oxidoreductase activity

Organism: Homo sapiens
Source: Gene Ontology annotations
Aspect: molecular function
Further genes annotated only to more specific terms: 510
Evidence codes: IBA biological aspect of ancestor; IDA direct assay; IEA electronic annotation; NAS non-traceable author statement; TAS traceable author statement

Catalysis of an oxidation-reduction (redox) reaction, a reversible chemical reaction in which the oxidation state of an atom or atoms within a molecule is altered. One substrate acts as a hydrogen or electron donor and becomes oxidized, while the other acts as hydrogen or electron acceptor and becomes reduced.

Genes annotated directly (26):
- ADI1 (acireductone dioxygenase 1): enables, IDA PMID:15938715; IEA
- AKR1E2 (aldo-keto reductase family 1 member E2): enables, IDA PMID:15118078; IEA
- APEX1 (apurinic/apyrimidinic endodeoxyribonuclease 1): enables, IDA PMID:12524539; IDA PMID:9119221
- CYP1A1 (cytochrome P450 family 1 subfamily A member 1): contributes to, IEA | enables, IDA PMID:19219744
- CYP1A2 (cytochrome P450 family 1 subfamily A member 2): enables, IDA PMID:16401082; IDA PMID:19219744
- CYP2C19 (cytochrome P450 family 2 subfamily C member 19): enables, IDA PMID:16401082; IDA PMID:19219744
- CYP2C9 (cytochrome P450 family 2 subfamily C member 9): enables, IDA PMID:16401082; IDA PMID:19219744
- CYP2D6 (cytochrome P450 family 2 subfamily D member 6 (gene/pseudogene)): enables, IDA PMID:15039299; IDA PMID:16401082; IDA PMID:19219744
- CYP2E1 (cytochrome P450 family 2 subfamily E member 1): enables, IDA PMID:16401082; IDA PMID:19219744
- CYP3A4 (cytochrome P450 family 3 subfamily A member 4): enables, IDA PMID:15039299; IDA PMID:16401082; IDA PMID:19219744
- CYP3A5 (cytochrome P450 family 3 subfamily A member 5): enables, IDA PMID:15039299
- ERO1B (endoplasmic reticulum oxidoreductase 1 beta): enables, NAS PMID:10818100
- ETFDH (electron transfer flavoprotein dehydrogenase): enables, IDA PMID:14640977
- FADS1 (fatty acid desaturase 1): enables, IDA PMID:10601301; IEA
- GSTO1 (glutathione S-transferase omega 1): enables, IDA PMID:11511179
- GSTO2 (glutathione S-transferase omega 2): enables, IDA PMID:15970797
- HSD17B6 (hydroxysteroid 17-beta dehydrogenase 6): enables, NAS PMID:9188497
- KDM1A (lysine demethylase 1A): enables, IDA PMID:15620353; IEA
- MICAL2 (microtubule associated monooxygenase, calponin and LIM domain containing 2): enables, IDA PMID:24440334
- MMACHC (metabolism of cobalamin associated C): enables, IDA PMID:19801555; IDA PMID:21697092
- NQO2 (N-ribosyldihydronicotinamide:quinone dehydrogenase 2): enables, IDA PMID:10945627
- PDIA5 (protein disulfide isomerase family A member 5): enables, TAS PMID:7556671
- SCD (stearoyl-CoA desaturase): enables, IDA PMID:15907797; IDA PMID:18765284
- SCD5 (stearoyl-CoA desaturase 5): enables, IDA PMID:15907797
- SNCA (synuclein alpha): enables, IDA (has input dopamine) PMID:21320589
- WWOX (WW domain containing oxidoreductase): enables, NAS PMID:10861292

Genes annotated directly: enables, IEA (147):
- GMPR2 (guanosine monophosphate reductase 2)
- GFUS (GDP-L-fucose synthase)
- OXNAD1 (oxidoreductase NAD binding domain containing 1)
- CYB5R3 (cytochrome b5 reductase 3)
- CYB5R2 (cytochrome b5 reductase 2)
- SQOR (sulfide quinone oxidoreductase)
- CRYL1 (crystallin lambda 1)
- AKR1C8 (aldo-keto reductase family 1 member C8)
- MDH1 (malate dehydrogenase 1)
- LDHAL6B (lactate dehydrogenase A like 6B)
- MAOB (monoamine oxidase B)
- AKR1B10 (aldo-keto reductase family 1 member B10)
- RRM2 (ribonucleotide reductase regulatory subunit M2)
- HADHA (hydroxyacyl-CoA dehydrogenase trifunctional multienzyme complex subunit alpha)
- GSR (glutathione-disulfide reductase)
- RTN4IP1 (reticulon 4 interacting protein 1)
- AKR1C3 (aldo-keto reductase family 1 member C3)
- TXNRD2 (thioredoxin reductase 2)
- ALDH16A1 (aldehyde dehydrogenase 16 family member A1)
- AKR1A1 (aldo-keto reductase family 1 member A1)
- ALDH1L2 (aldehyde dehydrogenase 1 family member L2)
- HAO2 (hydroxyacid oxidase 2)
- AIFM3 (AIF family member 3)
- NOS3 (nitric oxide synthase 3)
- SDHA (succinate dehydrogenase complex flavoprotein subunit A)
- CYB5R4 (cytochrome b5 reductase 4)
- CRYZ (crystallin zeta)
- PYROXD2 (pyridine nucleotide-disulphide oxidoreductase domain 2)
- CRYZL1 (crystallin zeta like 1)
- AKR1B15 (aldo-keto reductase family 1 member B15)
- ALDH6A1 (aldehyde dehydrogenase 6 family member A1)
- SDHB (succinate dehydrogenase complex iron sulfur subunit B)
- TXNRD3 (thioredoxin reductase 3)
- ALDH3B2 (aldehyde dehydrogenase 3 family member B2)
- ADH1C (alcohol dehydrogenase 1C (class I), gamma polypeptide)
- SUOX (sulfite oxidase)
- MAOA (monoamine oxidase A)
- NOS2 (nitric oxide synthase 2)
- TMLHE (trimethyllysine hydroxylase, epsilon)
- NOX3 (NADPH oxidase 3)
- NOS1 (nitric oxide synthase 1)
- CYBB (cytochrome b-245 beta chain)
- DUOX1 (dual oxidase 1)
- NOX4 (NADPH oxidase 4)
- PTGR1 (prostaglandin reductase 1)
- UEVLD (UEV and lactate/malate dehyrogenase domains)
- TXNRD1 (thioredoxin reductase 1)
- LDHA (lactate dehydrogenase A)
- NOX5 (NADPH oxidase 5)
- FADS6 (fatty acid desaturase 6)
- CYB561D2 (cytochrome b561 family member D2)
- PPOX (protoporphyrinogen oxidase)
- NNT (nicotinamide nucleotide transhydrogenase)
- AKR1C2 (aldo-keto reductase family 1 member C2)
- TYRP1 (tyrosinase related protein 1)
- POR (cytochrome p450 oxidoreductase)
- DUOX2 (dual oxidase 2)
- EHHADH (enoyl-CoA hydratase and 3-hydroxyacyl CoA dehydrogenase)
- MT-CO2 (mitochondrially encoded cytochrome c oxidase II)
- NDUFS1 (NADH:ubiquinone oxidoreductase core subunit S1)
- MDH2 (malate dehydrogenase 2)
- ADH5 (alcohol dehydrogenase 5 (class III), chi polypeptide)
- GLUD1 (glutamate dehydrogenase 1)
- ASPDH (aspartate dehydrogenase domain containing)
- MT-CYB (mitochondrially encoded cytochrome b)
- ALDH5A1 (aldehyde dehydrogenase 5 family member A1)
- SOD2 (superoxide dismutase 2)
- CYB561 (cytochrome b561)
- LDHC (lactate dehydrogenase C)
- PYROXD1 (pyridine nucleotide-disulphide oxidoreductase domain 1)
- AIFM2 (AIF family member 2, ferroptosis suppressor)
- HAO1 (hydroxyacid oxidase 1)
- HIBADH (3-hydroxyisobutyrate dehydrogenase)
- MTRR (5-methyltetrahydrofolate-homocysteine methyltransferase reductase)
- ALDH7A1 (aldehyde dehydrogenase 7 family member A1)
- ALDH1A1 (aldehyde dehydrogenase 1 family member A1)
- IL4I1 (interleukin 4 induced 1)
- ALDH9A1 (aldehyde dehydrogenase 9 family member A1)
- ALDH18A1 (aldehyde dehydrogenase 18 family member A1)
- ALDH3A1 (aldehyde dehydrogenase 3 family member A1)
- ERO1A (endoplasmic reticulum oxidoreductase 1 alpha)
- DCT (dopachrome tautomerase)
- PIPOX (pipecolic acid and sarcosine oxidase)
- PRDX5 (peroxiredoxin 5)
- VAT1L (vesicle amine transport 1 like)
- FADS2 (fatty acid desaturase 2)
- IMPDH1 (inosine monophosphate dehydrogenase 1)
- PRDX1 (peroxiredoxin 1)
- TYR (tyrosinase)
- CYBRD1 (cytochrome b reductase 1)
- ADH4 (alcohol dehydrogenase 4 (class II), pi polypeptide)
- AKR1C1 (aldo-keto reductase family 1 member C1)
- RRM2B (ribonucleotide reductase regulatory TP53 inducible subunit M2B)
- ADH7 (alcohol dehydrogenase 7 (class IV), mu or sigma polypeptide)
- AKR1B1 (aldo-keto reductase family 1 member B)
- ALDH1A3 (aldehyde dehydrogenase 1 family member A3)
- GLUD2 (glutamate dehydrogenase 2)
- SORD (sorbitol dehydrogenase)
- PTGR3 (prostaglandin reductase 3)
- NDUFV2 (NADH:ubiquinone oxidoreductase core subunit V2)
- RNLS (renalase, FAD dependent amine oxidase)
- TP53I3 (tumor protein p53 inducible protein 3)
- HADH (hydroxyacyl-CoA dehydrogenase)
- ACOX2 (acyl-CoA oxidase 2)
- LDHAL6A (lactate dehydrogenase A like 6A)
- PRDX2 (peroxiredoxin 2)
- HEPHL1 (hephaestin like 1)
- ALDH1B1 (aldehyde dehydrogenase 1 family member B1)
- ALDH3B1 (aldehyde dehydrogenase 3 family member B1)
- ADH1A (alcohol dehydrogenase 1A (class I), alpha polypeptide)
- IMPDH2 (inosine monophosphate dehydrogenase 2)
- GSTK1 (glutathione S-transferase kappa 1)
- PRDX4 (peroxiredoxin 4)
- BBOX1 (gamma-butyrobetaine hydroxylase 1)
- ADH1B (alcohol dehydrogenase 1B (class I), beta polypeptide)
- XDH (xanthine dehydrogenase)
- LDHB (lactate dehydrogenase B)
- DPYD (dihydropyrimidine dehydrogenase)
- HEPH (hephaestin)
- ALDH1L1 (aldehyde dehydrogenase 1 family member L1)
- AKR1C4 (aldo-keto reductase family 1 member C4)
- ADHFE1 (alcohol dehydrogenase iron containing 1)
- FASN (fatty acid synthase)
- NOX1 (NADPH oxidase 1)
- ADH6 (alcohol dehydrogenase 6 (class V))
- PRDX6 (peroxiredoxin 6)
- DLD (dihydrolipoamide dehydrogenase)
- AOX1 (aldehyde oxidase 1)
- AKR1D1 (aldo-keto reductase family 1 member D1)
- AIFM1 (apoptosis inducing factor mitochondria associated 1)
- PAOX (polyamine oxidase)
- PRDX3 (peroxiredoxin 3)
- ALDH3A2 (aldehyde dehydrogenase 3 family member A2)
- FADS3 (fatty acid desaturase 3)
- CYB5R1 (cytochrome b5 reductase 1)
- FADS2B (fatty acid desaturase 2B (pseudogene))
- ALDH4A1 (aldehyde dehydrogenase 4 family member A1)
- CYB561A3 (cytochrome b561 family member A3)
- F8 (coagulation factor VIII)
- GMPR (guanosine monophosphate reductase)
- VAT1 (vesicle amine transport 1)
- FDXR (ferredoxin reductase)
- MECR (mitochondrial trans-2-enoyl-CoA reductase)
- ALDH1A2 (aldehyde dehydrogenase 1 family member A2)
- SMOX (spermine oxidase)
- ALDH2 (aldehyde dehydrogenase 2 family member)
- ALDH8A1 (aldehyde dehydrogenase 8 family member A1)

Genes annotated directly: enables, IBA (12):
- HSD11B1L (hydroxysteroid 11-beta dehydrogenase 1 like)
- SELENOM (selenoprotein M)
- CYB561D1 (cytochrome b561 family member D1)
- COQ6 (coenzyme Q6, monooxygenase)
- CYGB (cytoglobin)
- HEATR4 (HEAT repeat containing 4)
- DHRS13 (dehydrogenase/reductase 13)
- UQCRFS1 (ubiquinol-cytochrome c reductase, Rieske iron-sulfur polypeptide 1)
- SELENOF (selenoprotein F)
- CYP51A1 (cytochrome P450 family 51 subfamily A member 1)
- UQCRFS1P1 (ubiquinol-cytochrome c reductase, Rieske iron-sulfur polypeptide 1 pseudogene 1)
- HSD17B12 (hydroxysteroid 17-beta dehydrogenase 12)

Genes annotated directly: enables, IEA; IBA (5):
NDOR1, KDM1B, CP, IYD, CYB5R5

Genes annotated directly: enables, TAS (4):
ALOX5, FAR2, FAR1, SUMF1

Identifier: GO:0016491
Synonyms: redox activity
Parent terms: is a catalytic activity
Child terms with annotated genes: monooxygenase activity (108); steroid dehydrogenase activity (39); oxidoreductase activity, acting on CH-OH group of donors (134); oxidoreductase activity, acting on the CH-CH group of donors (61); oxidoreductase activity, acting on the CH-NH2 group of donors (20); oxidoreductase activity, acting on the CH-NH group of donors (28); oxidoreductase activity, acting on NAD(P)H (92); oxidoreductase activity, acting on other nitrogenous compounds as donors (16); oxidoreductase activity, acting on a sulfur group of donors (57); oxidoreductase activity, acting on a heme group of donors (13); oxidoreductase activity, acting on diphenols and related substances as donors (10); oxidoreductase activity, acting on peroxide as acceptor (51); oxidoreductase activity, acting on single donors with incorporation of molecular oxygen (24); oxidoreductase activity, acting on paired donors, with incorporation or reduction of molecular oxygen (190); oxidoreductase activity, acting on superoxide radicals as acceptor (4); oxidoreductase activity, acting on metal ions (20); oxidoreductase activity, acting on CH or CH2 groups (13); oxidoreductase activity, acting on iron-sulfur proteins as donors (2); oxidoreductase activity, acting on the aldehyde or oxo group of donors (42); oxidoreductase activity, acting on phosphorus or arsenic in donors (3); oxidoreductase activity, acting on X-H and Y-H to form an X-Y bond (4); dioxygenase activity (92); transmembrane monodehydroascorbate reductase activity (3)
